cell communication involved in cardiac conduction
Homo sapiens, Gene Ontology annotations

Any process that mediates interactions between a cell and its surroundings that contributes to the process of cardiac conduction. Encompasses interactions such as signaling or attachment between one cell and another cell, between a cell and an extracellular matrix, or between a cell and any other aspect of its environment.

Identifier: GO:0086065
Parent terms: is a cell communication; part of cardiac conduction
Child terms with annotated genes: cell communication by electrical coupling involved in cardiac conduction (15); atrial cardiac muscle cell to AV node cell communication (14); AV node cell to bundle of His cell communication (11); Purkinje myocyte to ventricular cardiac muscle cell communication (6); bundle of His cell to Purkinje myocyte communication (14); SA node cell to atrial cardiac muscle cell communication (9)
Aspect: biological process
Evidence codes: IEP expression pattern

Shown not to apply (1):
- GJD3 (gap junction protein delta 3)

Further genes annotated to more specific terms (41):
ANK2 ATP1A1 ATP1A2 ATP1A3 ATP1B1 ATP1B2 CACNA1C CACNA1D CACNA1G CACNA2D1 CACNB2 CASQ2 CTNNA3 CXADR DSC2 DSG2 DSP GJA1 GJA5 GJC1 GJD3 HCN4 JUP KCNA5 KCNE5
KCNJ3 KCNJ5 KCNN2 KCNQ1 PKP2 PRKACA RYR2 SCN10A SCN1B SCN3B SCN4B SCN5A SLC8A1 TBX5 TNNI3K TRPM4
